Set: PMC5529806-ol-14-02-1247.nxml--ESR1 ESR1
Species: Homo sapiens
Database: Enrichr library Rummagene transcription factors
Study: PMC5529806
Set type: gene sets mined from supplementary tables of open-access papers
Resource: https://rummagene.com/

Genes (49):
ACADSB, AKR7A2, AKR7A3, AKR7L, ANXA9, AR, BCL2, CA12, CACNA1D, CACNA2D2, CAMK2N1, CCDC170, CCDC74A, CCDC74B, CYP2B6, DNAJC12, DNALI1, ERBB4, ESR1, FAAH, FBP1, FOXA1, GATA3, HPN, IL6ST,
KIAA0040, LRBA, MAGED2, MLPH, MYB, MYO5C, NAT1, NAT2, PGR, PIERCE1, PTPRT, RAB17, RABEP1, RERG, SCNN1A, SEMA3B, SLC39A6, SLC7A8, STC2, TBC1D9, TFF1, TFF3, THSD4, XBP1
